# Legius syndrome ORPHA:137605

Organism: Homo sapiens
Source: Enrichr library Orphanet Augmented 2021
Set type: genes associated with a disease
Resource: http://www.orphadata.org/

Genes (101):
ADAM9, AKAP12, AMOTL2, ANK2, ANKRD50, ANTXR1, APBB2, ARHGAP21, ARHGAP23, ASAP2, ASPH, BCAR1, CAMSAP2, CCND1, CD276, CDC42BPA, CDC42BPB, CHST3, CLIC4, COL4A2, CSPG4, CTNND1, CTTNBP2NL, CYFIP1, DCBLD2,
DDAH1, DENND2B, DOCK1, DOCK7, DPYSL3, DST, ENAH, EPB41L1, ETV1, ETV5, FAT1, FERMT2, FKBP9, FMNL2, FN1, GNG12, GPR161, HTRA1, ITGAV, ITSN1, JAG1, KCTD3, KIRREL1, KITLG, LAMB1,
LAMB2, LAMC1, LGR4, LRP4, LRP6, MAGI1, MPDZ, NAV2, NCKAP1, NES, NRP2, PHLDB1, PLPP3, PMP22, PPFIBP1, PRRG1, PSD3, PTPN21, PTPRG, RAI14, RAPH1, RASAL2, RASSF8, RBFOX2, RND3,
SASH1, SCARB2, SDC3, SEMA3A, SEPTIN10, SH3PXD2B, SH3RF1, SMARCA1, SNX7, SOCS6, SPIRE1, SPRED1, SPRED2, SPRY2, SPRY4, STARD13, TBC1D12, TEAD1, TJP1, TLN2, TRIM2, TRIO, UNC13B, WWC2, YAP1,
ZNF112
